Transcription factor: ZSCAN18 (zinc finger and SCAN domain containing 18)
Species: Homo sapiens
Database: ChEA3 tissue library, prostate
Content: genes co-expressed with the factor in samples of this tissue

Co-expressed genes (300):
KDM5D, CBX7, STAT5B, ADAM33, MYO15B, FNBP1, SLC27A1, ADGRA2, ZBTB4, MYH11, CRY2, EXD3, SMTN, ITGA7, TTLL3, ADCY5, AOC3, SYMPK, SNRNP70, FBLN1, SHC2, TNS1, MYLK, EVL, TAGLN,
CNN1, GABBR1, SEMA4C, SGSM2, TRAPPC12, EZH1, PNPLA7, EBF4, RBPMS, BOC, ZNF135, DMPK, WFDC1, ADD1, NISCH, STAT6, PALM, MLLT6, EVA1C, LARGE1, GTF2IRD2B, ARHGEF17, COL27A1, TEAD3, ACTG2,
PPP1R12C, ELN, PRKD2, NEIL1, CSRP1, ZNF423, MBD6, KSR1, MYO1F, CCDC9, INSR, TUBGCP6, CALCOCO1, GGT5, HIC1, FGFR1, ACACB, LENG8, TNS2, RBFOX3, PDGFRB, SPEG, SNED1, KMT2B, DENND2B,
MAN2C1, IRAG1, LIMS2, PHLDB3, WHRN, LTBP4, FBXW4, PER1, LTBP3, DAAM2, ITIH5, BICRA, HEXD, CRTC3, DES, PDZRN3, CSAD, CACNA1H, MAU2, KANK1, HDAC5, EMILIN1, FOXP4, ACTA2, TNRC18,
GPRASP1, SEMA4D, KCNMB1, RGS12, TCF25, TMEM63A, HGSNAT, DUSP1, MGRN1, KIAA1755, TNRC6C, MARK4, CRISPLD2, PHYKPL, PPP1R13B, PTGIS, FOS, RASL12, A2M, TRANK1, POU6F1, TRPM4, BCAM, RAB11FIP3, PLEKHM1P1,
PNMA8B, ADAMTS10, FAIM2, VIPR1, FHIP2B, GSN, CHRDL1, ALDH2, TGFB1I1, JUNB, AKNA, GIGYF1, PKD1P6, ANKS3, CYTH2, INO80E, DNAH1, MATN2, TSPYL2, SORBS3, MAPK8IP3, ADCY4, NPIPA1, PKD1, SAMD4B,
TPM2, GAK, ZNF274, GALNT17, ZNF875, SMG6, ISLR, CACNA1C, MECP2, GGA1, ACAP1, SEC31B, GNPTG, PIP5K1C, FAM107A, EEF2K, PLIN4, CLIP3, CHRD, FES, HDAC4, COL18A1, TRIM56, CUX2, CSRNP1,
JUND, MEF2D, CBFA2T2, NUCB1, SYT7, SIN3B, CGNL1, ZNF516, KATNIP, ANO7, NR4A1, ADHFE1, TMEM8B, IL3RA, HSF4, TOM1L2, ZDHHC1, NLRP1, SHANK3, ZFP36, C1S, LCAT, TMEM198B, PYGM, TEP1,
JUN, NFASC, SORBS2, SVIL, TSPOAP1, PDLIM7, WNT5B, NECTIN2, SOX13, SRF, RHOB, PLEKHG2, ECHDC2, DOCK6, MAN1C1, SOBP, GTF2IRD2, LRP1, RERE, NPDC1, ZBTB47, DMWD, TIMP3, COL15A1, PPP1R12B,
MLXIP, IKBKB, KDM4B, HEMK1, MAOB, COL14A1, PHF21B, HEPH, ACSS1, SYNE1, KLF2, SGSH, TPCN2, SIDT2, DTX3, COL16A1, FAM193B, MTMR3, SETD1B, IGFBP5, PER2, SYNPO2, KIF13B, TACC2, DTX2P1,
NUMA1, JAM3, SYT17, THRA, PPP6R2, PHYHD1, PTOV1, LDB3, MFGE8, KANK2, NXF1, VAMP2, PRRT2, SH2B1, PGM5, RASD2, ENOSF1, FCGRT, DIP2A, SPARCL1, SORBS1, PLXNA3, GTPBP1, D2HGDH, NCOR2,
CD93, SLC12A4, CLK3, RABEP2, MYL9, MZF1, MYOCD, PARM1, PLXDC1, PTPRN2, MEIS3, CIITA, ANGPTL2, NOP53, DIP2C, FZD7, PARVG, KANSL3, PHF1, GARNL3, SUN2, GGA2, HIF3A, NPIPB5, SETBP1
